Apoptosis suppressors, FerrDb: gene and evidence
Organism: Homo sapiens

TMBIM1: GOBP: negative regulation of apoptotic process [TMBIM1 inhibits Apoptosis; go]
PRAMEF15: GOBP: negative regulation of apoptotic process [PRAMEF15 inhibits Apoptosis; go]
PSMG2: GOBP: negative regulation of apoptotic process [PSMG2 inhibits Apoptosis; go]
CEACAM6: GOBP: negative regulation of apoptotic process [CEACAM6 inhibits Apoptosis; go]
TOX3: GOBP: negative regulation of apoptotic process [TOX3 inhibits Apoptosis; go]
IL6ST: GOBP: negative regulation of apoptotic process [IL6ST inhibits Apoptosis; go]
CAAP1: GOBP: negative regulation of apoptotic process [CAAP1 inhibits Apoptosis; go]
ITGB3: GOBP: negative regulation of apoptotic process [ITGB3 inhibits Apoptosis; go]
IFIT3: GOBP: negative regulation of apoptotic process [IFIT3 inhibits Apoptosis; go]
CD44: GOBP: negative regulation of apoptotic process [CD44 inhibits Apoptosis; go]
RNF34: GOBP: negative regulation of apoptotic process [RNF34 inhibits Apoptosis; go]
NANOS3: GOBP: negative regulation of apoptotic process [NANOS3 inhibits Apoptosis; go]
GATA3: GOBP: negative regulation of apoptotic process [GATA3 inhibits Apoptosis; go]
GATA2: GOBP: negative regulation of apoptotic process [GATA2 inhibits Apoptosis; go]
PAX7: GOBP: negative regulation of apoptotic process [PAX7 inhibits Apoptosis; go]
SOCS3: GOBP: negative regulation of apoptotic process [SOCS3 inhibits Apoptosis; go]
HYPK: GOBP: negative regulation of apoptotic process [HYPK inhibits Apoptosis; go]
TMEM161A: GOBP: negative regulation of apoptotic process [TMEM161A inhibits Apoptosis; go]
SOCS2: GOBP: negative regulation of apoptotic process [SOCS2 inhibits Apoptosis; go]
TAX1BP1: GOBP: negative regulation of apoptotic process [TAX1BP1 inhibits Apoptosis; go]
PDCD10: GOBP: negative regulation of apoptotic process [PDCD10 inhibits Apoptosis; go]
ANXA5: GOBP: negative regulation of apoptotic process [ANXA5 inhibits Apoptosis; go]
SOX10: GOBP: negative regulation of apoptotic process [SOX10 inhibits Apoptosis; go]
BTC: GOBP: negative regulation of apoptotic process [BTC inhibits Apoptosis; go]
CLEC5A: GOBP: negative regulation of apoptotic process [CLEC5A inhibits Apoptosis; go]
